# olfactory bulb development

Organism: Mus musculus
Source: Gene Ontology annotations
Aspect: biological process
Evidence codes: IDA direct assay; IEA electronic annotation; IGI genetic interaction; IMP mutant phenotype; ISO sequence orthology; ISS sequence or structural similarity

The progression of the olfactory bulb over time from its initial formation until its mature state. The olfactory bulb coordinates neuronal signaling involved in the perception of smell. It receives input from the sensory neurons and outputs to the olfactory cortex.

Genes annotated directly (31):
- Agtpbp1 (ATP/GTP binding protein 1): involved in, IMP PMID:11884758
- Ankrd11 (ankyrin repeat domain 11): acts upstream of or within, IMP (occurs in embryonic stem cell) PMID:38616269; IMP (occurs in neural stem cell) PMID:38616269
- Arx (aristaless related homeobox): acts upstream of or within, IMP PMID:15677725
- Chd7 (chromodomain helicase DNA binding protein 7): acts upstream of or within, IMP PMID:19279158
- Crtac1 (cartilage acidic protein 1): acts upstream of or within, IMP PMID:21817055
- Csf1r (colony stimulating factor 1 receptor): involved in, IMP PMID:22542597
- Dlx2 (distal-less homeobox 2): acts upstream of or within, IMP (results in development of main olfactory bulb) PMID:7590232
- Efna2 (ephrin A2): involved in, IEA
- Eomes (eomesodermin): acts upstream of or within, IMP PMID:19435790
- Ext1 (exostosin glycosyltransferase 1): acts upstream of or within, IMP PMID:14605369
- Fezf1 (Fez family zinc finger 1): acts upstream of or within, IMP (results in development of olfactory lobe) PMID:16971467
- Fut1 (fucosyltransferase 1): involved in, IMP PMID:16884711
- Fut2b (fucosyltransferase 2B): involved in, ISS
- Gsx2 (GS homeobox 2): involved in, IMP PMID:28814342
- Id2 (inhibitor of DNA binding 2): acts upstream of or within, IMP (results in development of main olfactory bulb) PMID:19109490
- Kif14 (kinesin family member 14): involved in, IMP PMID:23308235; IMP PMID:24931760
- Lhx2 (LIM homeobox protein 2): acts upstream of or within, IMP PMID:19820705
- Lrrk2 (leucine-rich repeat kinase 2): involved in, IEA; ISO
- Nfix (nuclear factor I/X): involved in, IMP PMID:25331604
- Nr2e1 (nuclear receptor subfamily 2, group E, member 1): acts upstream of or within, IMP (results in development of main olfactory bulb) PMID:11997145; IMP (results in development of main olfactory bulb) PMID:12527005
- Pax6 (paired box 6): involved in, ISO
- Pcnt (pericentrin (kendrin)): acts upstream of or within, IMP PMID:20096683
- Rpgrip1l (Rpgrip1-like): acts upstream of or within, IMP PMID:17558409
- Sall1 (spalt like transcription factor 1): acts upstream of or within, IMP (results in development of olfactory lobe) PMID:18024993
- Sema3a (sema domain, immunoglobulin domain (Ig), short basic domain, secreted, (semaphorin) 3A): involved in, ISS; ISO
- Ski (ski proto-oncogene): acts upstream of or within, IMP (results in development of main olfactory bulb) PMID:11731796
- Slit1 (slit guidance ligand 1): acts upstream of or within, IGI with Slit2 PMID:12097499
- Slit2 (slit guidance ligand 2): acts upstream of or within, IGI with Slit1 PMID:12097499 | involved in, IEA
- Ttc8 (tetratricopeptide repeat domain 8): acts upstream of or within, IMP PMID:21646512
- Zic1 (zinc finger protein of the cerebellum 1): involved in, IGI with Zic3 PMID:17507568
- Zic3 (zinc finger protein of the cerebellum 3): involved in, IGI with Zic1 PMID:17507568; IDA PMID:28814342

Further genes annotated to more specific terms (22):
- Atf5 (activating transcription factor 5)
- Dicer1 (dicer 1, ribonuclease type III)
- Dlx5 (distal-less homeobox 5)
- Erbb4 (erb-b2 receptor tyrosine kinase 4)
- Fgfr1 (fibroblast growth factor receptor 1)
- Mir141 (microRNA 141)
- Mir200a (microRNA 200a)
- Mir200b (microRNA 200b)
- Mir200c (microRNA 200c)
- Mir376a (microRNA 376a)
- Mir429 (microRNA 429)
- Mir9-1 (microRNA 9-1)
- Mir9-2 (microRNA 9-2)
- Mir9-3 (microRNA 9-3)
- Ogdh (oxoglutarate (alpha-ketoglutarate) dehydrogenase (lipoamide))
- Rac1 (Rac family small GTPase 1)
- Robo1 (roundabout guidance receptor 1)
- Robo2 (roundabout guidance receptor 2)
- Sall3 (spalt like transcription factor 3)
- Srf (serum response factor)
- Uncx (UNC homeobox)
- Wnt5a (WNT family member 5A)

Identifier: GO:0021772
Parent terms: is a animal gross anatomical part developmental process; part of olfactory lobe development
Child terms with annotated genes: olfactory bulb interneuron differentiation (24); tangential migration from the subventricular zone to the olfactory bulb (9); olfactory bulb mitral cell layer development (3)
